Norathyriol
Homo sapiens, Probes & Drugs

Targets (5):
- MMP1 (matrix metallopeptidase 1): biochemical pActivity 4.95
- MAOA (monoamine oxidase A): biochemical pActivity 4.6
- PTPN1 (protein tyrosine phosphatase non-receptor type 1): biochemical pActivity 5.04
- XDH (xanthine dehydrogenase): biochemical pActivity 4.66
- FASN (fatty acid synthase): biochemical pActivity 4.75
